# SARS coronavirus nucleocapsid protein (gene: N) from Virus-Host PPI P-HIPSTer 2020

Organism: Homo sapiens
Source: Enrichr library COVID-19 Related Gene Sets 2021
Set type: gene sets from coronavirus studies: infection signatures, host interactors and screen hits
Resource: https://maayanlab.cloud/covid19/

Genes (29):
TUBA8, YWHAZ, YWHAB, YWHAE, TUBA1C, YWHAG, FN1, ESR1, TUBA3C, TRIB3, YWHAH, B2M, TUBA4A, TUBB4B, ATM, GRB2, EP300, CDK2, GSK3B, SFN, BRCA1, CTNNB1, SRC, CSNK2A1, STAT3,
NPM1, STAT1, YWHAQ, TUBA1A
